GO term: positive regulation of epidermal cell differentiation
Species: Mus musculus
Database: Gene Ontology annotations
Description: Any process that activates or increases the frequency, rate or extent of epidermal cell differentiation.
Identifier: GO:0045606
Synonyms: up regulation of epidermal cell differentiation; up-regulation of epidermal cell differentiation; upregulation of epidermal cell differentiation
Parent terms: is a positive regulation of epithelial cell differentiation; is a regulation of epidermal cell differentiation; is a positive regulation of epidermis development
Regulates: positively regulates epidermal cell differentiation
Child terms with annotated genes: positive regulation of inner ear auditory receptor cell differentiation (1); positive regulation of keratinocyte differentiation (22)
Aspect: biological process
Evidence codes: IEA electronic annotation; IGI genetic interaction; IMP mutant phenotype; ISO sequence orthology; ISS sequence or structural similarity

Genes annotated directly (10):
- Bmp4 (bone morphogenetic protein 4): involved in, ISS; IEA; ISO
- Dsg1a (desmoglein 1 alpha): involved in, ISS; ISO
- Dsg1b (desmoglein 1 beta): involved in, ISO
- Dsg1c (desmoglein 1 gamma): involved in, ISO
- Kdf1 (keratinocyte differentiation factor 1): involved in, IMP PMID:24075906
- Ptch1 (patched 1): acts upstream of or within, IGI with Ptch2 PMID:24492243 | involved in, IEA
- Ptch2 (patched 2): acts upstream of or within, IGI with Ptch1 PMID:24492243 | involved in, IEA
- Sfn (stratifin): involved in, IMP PMID:24075906
- Sfrp4 (secreted frizzled-related protein 4): involved in, IEA; ISO
- Sult2b1 (sulfotransferase family, cytosolic, 2B, member 1): involved in, IEA; ISO

Further genes annotated to more specific terms (19):
Alox8, Atoh1, Cops3, Cyp27b1, Dsp, Etv4, Foxc1, Krt14, Macroh2a1, Macroh2a2, Med1, Ncoa3, Notch1, Numa1, Ovol2, Pkp1, Prkch, Sprr5, Vdr
